GO term: pyroptotic cell death
Species: Homo sapiens
Database: Gene Ontology annotations
Description: A inflammatory cell death process associated with the generation of pyrogenic mediators that result from the activation of gasdermins.
Identifier: GO:0141201
Parent terms: is a programmed cell death; is a pyroptotic inflammatory response
Child terms with annotated genes: cytotoxic T cell pyroptotic cell death (2)
Aspect: biological process
Evidence codes: IBA biological aspect of ancestor; IDA direct assay; IEA electronic annotation

Genes annotated directly (3):
- GSDMD (gasdermin D): involved in, IDA PMID:32109412; IDA PMID:32820063; IDA PMID:33883744; IDA PMID:36227980; 4 more
- NINJ1 (ninjurin 1): involved in, IDA PMID:36468682; IDA PMID:37196676; IDA PMID:37198476; IDA PMID:38614101; 1 more
- GSDME (gasdermin E): involved in, IDA (part of positive regulation of immune response to tumor cell) PMID:32188940; IDA PMID:33852854; IDA PMID:35594856; IBA

Further genes annotated to more specific terms (2):
GSDMB, GZMA
